# 1-alkylglycerophosphocholine O-acetyltransferase activity

Organism: Sus scrofa
Source: Gene Ontology annotations
Aspect: molecular function
Evidence codes: IEA electronic annotation

Catalysis of the reaction: 1-alkyl-sn-glycero-3-phosphocholine + acetyl-CoA = 1-alkyl-2-acetyl-sn-glycero-3-phosphocholine + CoA.

Genes annotated directly (3):
- LPCAT1 (lysophosphatidylcholine acyltransferase 1): enables, IEA
- LPCAT2 (lysophosphatidylcholine acyltransferase 2): enables, IEA
- LPCAT4 (lysophosphatidylcholine acyltransferase 4): enables, IEA

Identifier: GO:0047192
Parent terms: is a O-acetyltransferase activity
